# Cleft Lip

Organism: Homo sapiens
Source: Enrichr library PhenGenI Association 2021
Set type: genes mapped to variants associated with a trait
Resource: https://www.ncbi.nlm.nih.gov/gap/phegeni

Genes (112):
GREM1, SALL4, PIRAT1, MSX1, DLG1, SLC25A21, NTN1, MYL2, FMN1, LINC00824, SFI1, RPS26, TECRP2, RPL23P4, COL8A1, POU5F1, MKNK2, UTP25, RPL29P12, CLK3, CRTAC1, CUX2, MARK2P11, KRT18, SHTN1,
NRG1, PAX7, GOSR2, MAFB, RPL21P62, PAPPA, MRPL9P1, VIRMA, MTMR3, LINC01111, DICER1, HULC, SETP2, FGF10, TMCO4, ADCY9, DEPDC5, GTSCR1, DCAF4L2, STK3, ANKFN1, FAABTP, LINC00640, GADD45G, TANC2,
MYH9, LINC00977, IRF6, SPRY2, SMC2, VAX1, HSPE1P1, LINC01080, GNB1L, CDC42EP3, STX18-AS1, TP63, RPL21P50, KIAA2013, SEMA4D, RNA5SP291, CYRIA, LINC02898, EFHD1, RNU5E-4P, RNF24, PIK3R5, RPL15P2, ABCA4, PSORS1C3,
MIR4268, YWHAQ, CMSS1, C8orf48, LOC102467655, MYCN, NAA25, EIF4B, MIR6819, GIGYF2, SHROOM3, ADTRP, UBL7, CREBBP, PTPN11, OFCC1, EBF1, VPS13B, C17orf67, FGFR1, KCNA2, PA2G4P6, FILIP1L, CBLN2, PTCH1,
LINC01091, RAD54B, SGCZ, TFAP2A, SYT14, TAF1B, RPL39P33, NOG, KCNS2, SOX5P1, ARID3B, THADA
